Organism: Homo sapiens
Source: Harmonizome dataset CCLE Cell Line Gene Expression Profiles
Set type: cell line
Association: gene-cell line associations by differential expression of gene across cell lines
Measurement: gene expression by microarray

High expression (422):
GCKR, PLIN1, DRD5, SEC14L3, NPY5R, SLC51B, HPD, GYS2, UGT2B4, PAQR5, OSGIN2, SDSL, MSRB1, KYNU, PRIMA1, EID3, LOC100505985, CARD14, LCN12, TREML3P, SPX, SDS, CRB1, C11orf86, CPLX2,
TAT, CPS1-IT1, LINC00473, PDE3A, RAB10, GSR, CEP20, SLC35C1, SLC8B1, ASPH, SMAD2, S100A9, NBN, PECR, ZBTB41, SERPINB11, RARB, NPY1R, RAB9A, SFTPD, CLTC-IT1, ABCC2, PTPN11, TBK1, CISD2,
TM4SF20, CWF19L1, RSPO3, AGFG1, RASGEF1A, TNPO1, MTNR1A, DAPK1-IT1, FGB, TNIP3, WASHC4, CFAP221, HECW1, MGST3, TDP2, DSTNP2, AHCYL2, ATP9B, PTP4A1, YBEY, CAPS2, CDK5RAP2, NSUN3, ZNF765, MAP2K6,
ADH6, CYP1B1-AS1, SEC16B, CFHR2, ZNF252P, PGAM5, NRG4, NQO2, RHOV, OR6A2, ATP2A2, MRPS28, MTERF3, C1S, RIT1, RIDA, MTFR1, MIX23, ZFR, NR1H4, EMC2, UGT3A1, NCCRP1, FGG, SACK1A,
DACT2, S100A12, KNG1, FGL1, ADH4, TXN, TXNRD1, LRRK2, MRPL51, CMBL, LBP, LINC00308, ZNF587B, REC114, LIMD1, UNKL, MRPL42, SYAP1, SLC23A1, SLCO1B1, CA12, GABRG1, RGS22, ANGPTL1, CCDC51,
TRPC3, AKR1B10, DEFB129, PPTC7, CHML, TMEM14B, CFI, TBC1D31, LINC00470, GCLM, GLCE, TRIAP1, EVA1C, SLC16A14, SRXN1, RAET1E, CUTC, C1orf53, PYROXD1, LGSN, KLRA1P, LOC100506870, LDHB, CYP24A1, TREML4,
SLC5A9, MRPL15, CYB5A, PDE4D, ATPSCKMT, KCNJ16, SLC25A2, GLP2R, GLTPD2, MIA2, SPSB2, HEMK2, CCNA1, KIAA0319, VPS29, LIN9, CPS1, GRB14, NMRAL2P, EMG1, RNF217, UGDH, FLJ45513, UGT2A3, FZD10,
NAMPT, RDH12, SLC44A5, KRT38, PTP4A2, SELENOI, DGKG, MOGAT1, AP1S3, C5AR1, CLIP1, RBIS, IDI1, MAFK, RPS24, EFHB, COPS5, DESI1, GDPD3, LIN7C, SLC17A3, POLR2K, AIFM2, DCLRE1A, UBE2V2,
MRPS23, CYP4V2, RPL13P5, TSNAX, HAO1, ATL2, MYOM3, DEFB1, TMEM64, EGF, TCAIM, MILR1, KRTAP19-3, MPC2, SPP1, TDO2, RHOF, IFNGR1, HYAL1, KRT83, DCTN6, HDDC2, FBXO30, SNRPD2, NDUFAF4,
SLC16A4, CEP290, LRP8, MFF, GULP1, NEIL3, AKR1C4, TDRD6, ZC3H12A, SNHG4, DPY19L4, QNG1, MIGA1, SVEP1, SIK1, JAKMIP3, PTGR1, ZNF268, FECH, PIR, SAMD11, FGA, AKR1C1, STAT4, ENO1,
OR1F1, SLC7A7, PSMA4, CYP39A1, OR8B2, ANXA10, ZFX, SNHG28, CAMP, TMEM70, RIPK2, CELSR1, COA6, SLC16A7, NOSTRIN, ZFYVE19, INSL4, KIF21A, SNORA72, LTV1, KRTAP9-3, KHDC4, EEF1AKMT1, ZNF548, LOC100506302,
S100P, MRPL13, BLVRB, MRPS16, PDCD5, S100A8, DRC8, GLRX, AXDND1, ABCD3, C1RL-AS1, ACMSD, OR51E2, MED11, LOC100506047, MLLT3, ACOT13, CPB2, ADAM17, OXSM, TINAG, CRYZ, GBA3, NR0B1, RBM12B,
RIMKLB, WDR72, ZDHHC17, FLVCR1, GCNT2, C4BPA, GOLM1, AIMP1, LOC155060, LOC100130428, C5AR2, SLC30A6, FPGT, OSGIN1, GCHFR, NDUFB3, IFRD2, GCH1, GMFB, ZNF235, MSMO1, CATSPERB, ZSCAN31, ZHX1, F2,
LOC285768, USH1C, SLC7A11, IDH1, FAM133A, LPCAT1, ACBD5, DNTTIP2, MAGOHB, RBP4, PHPT1, PTS, SEBOX, TMEM267, ZNF222, CIAO2A, SLC22A3, SMIM20, PCSK6, PDC, PPP4R3B, SGPP2, FUNDC1, MRPL24, MUC5B,
CRP, ATF1, CARD6, MRPS11, LOC100505664, BRWD1-AS1, SLCO6A1, LRRC19, LDHAL6A, C5, WWP1, HHIPL2, OPN3, ALDH2, SLC30A10, CCR3, ATG16L1, RDX, PPP1R16A, GSTA1, STAU2, LINC00488, GNB4, SLC22A5, TTC38,
ANKRD29, AAA1, ZNF527, MISO1, MTRR, BCHE, TRDN, COPZ1, LINC00313, GPX2, IZUMO1, FNDC4, LINC00467, MRPL46, ORM2, YTHDF3, HGD, AKR1C2, RXYLT1, MIR4500HG, EIF3E, ISCU, GGH, IGFBP1, MCRIP2,
RICTOR, LARP4, NUP58, DDX3X, GGTLC1, CPLANE1, RNF207, ATP6V1C1, AKR1B1, GIN1, ZNF544, LPAL2, LRRC23, SKP1, CFH, PRR30, DNAJB4, BRIX1, ARMC1, SLC26A7, AFP, FAM20A

Low expression (296):
VPS8, SAP130, RBM12B-AS1, MAP1S, MYO9B, RFXANK, SUGP1, DNM2, RBM10, EEF2, MED26, YJU2B, MAU2, RANBP3, PLEKHM2, ARHGEF18, TMEM131, HDGFL2, FRMD7, RAVER1, MED16, FFAR1, STAC3, NFASC, ZMYND8,
C16orf86, UPF1, VPS13D, HMX2, ATP13A1, MTNR1B, EPS15L1, PRKACA, SLC35E1, KHSRP, USP48, PPP3CA-DT, SMARCA4, CYB5D1, WDR83, UBALD2, MATN4, TNRC18, SSBP4, GSX2, PLA2G15, NDE1, WDR83OS, CNPPD1, SNX29,
FBXL12, INS, SPICE1, ATP6AP1, EMC1, SP2, PRDM2, GPR25, EIF4G3, PEX14, KDM3A, KIAA2013, APBA3, CHD4, ELAVL1, ARC, GABARAPL3, GATAD2A, PRAC2, BRD4, PIGS, ZNF451, CUX2, GRM1, CIRBP,
COG1, TUT1, SEC14L1, MOGS, LINC01551, CAPZB, GTF2F1, CARM1, YIPF3, MPV17L2, KDM4B, UBOX5, ZMYM3, LCMT2, ILF3, IL1RAPL1, MTOR, MAPDA, ELL, WHR1, FZR1, PCYOX1L, CCNG2, NYNRIN, CHID1,
EXOSC10, SUFU, DLG4, SLC12A6, WIZ, GTF3C1, SYNGAP1, AP3D1, SART1, ANKHD1, AZU1, PLD4, ATP8A2, TCF3, CARS1, ARMC5, MAD1L1, TEPSIN, OTUD5, FAM117A, TNXB, ELOF1, SIN3B, MORC2, FABP3,
STYXL2, CROCCP2, HK2, LIMD2, PIK3R4, LOC100507630, SCT, TTBK2, AP5Z1, C11orf68, C8A, ZNF646, LRRC4B, KDM4A, DYNLL2, CACNA1G, GATAD2B, CSNK1G2, S1PR2, CACTIN, GPC2, PLEKHO2, DGLUCY, FAM193B, DDB1,
ZFYVE1, SWSAP1, DDOST, DNAJB2, DIO3, SF3A2, MVB12A, SPSB3, LOC100130856, CTNNBIP1, TRPC4, ATF7IP, PLPPR3, RALY, AP1B1, KCNIP3, C2orf42, ZNF436, EMX2OS, LGALS2, BAIAP3, MCCC1, UBXN6, TM9SF4, HRH2,
RFX1, SSC5D, PCDH1, BRWD3, CD72, AKR7A3, SF3B3, SYT9, DNTTIP1, MTR, BORCS6, GARS1, HDAC7, HECA, MED25, DLGAP1, EMX1, BTBD2, FBXO42, ALOX15, LAMP2, LONP1, ORMDL3, TYK2, MYH16,
HBD, LSM14B, EVA1B, FAHD2A, STK11IP, NAGK, CEP131, ARHGEF17, NRM, TIMM29, PBXIP1, CFTR, ABCC10, TSPYL2, ODAD1, TSPAN31, YJU2, LPCAT4, IGHV3-73, ECE1, MBLAC1, PIN1, FSCN1, CHRDL1, ANO2,
MAP6D1, DUSP15, APOBR, UBE2QL1, NPB, FAM32A, HDAC5, NECAP2, CYLC1, SRGAP2, GMEB2, GJC2, GDF11, TNNT2, DNASE1L2, DNMT1, PCDH11Y, IGHV3-9, BIRC6, PHYHD1, HAUS8, MED12, NBAS, FOXO3, DDA1,
RGL2, MPND, RAD23A, TLR10, ASTE1, LDLR, EVI5L, LOC554206, XAB2, ZNF687, HTR1B, MATCAP1, CSNK2B, FAM194C, PGM5, RALGDS, TRAV22, ZNF22, FNDC11, YEATS2, TBL3, MOAP1, CHERP, RHOG, IGHV2-5,
MNT, CBL, PLEKHB1, IMPG1, APMAP, CYTH4, TXNIP, IGSF11-AS1, DOK2, CEP250, CFAP119, SLURP1, CMTR1, ESS2, KISS1R, DAPK3, CCDC28B, C19orf25, LOC145694, TXNDC16, ZBTB17

Set: NCIH1944
disease: adenocarcinoma; non-small cell lung cancer (lung primary) (Cell Line Ontology, CLO_0008032)
